Disease: Rothmund-Thomson syndrome type 3
Species: Homo sapiens
Database: Orphanet rare diseases and associated genes
Identifier: ORPHA:715640
Parent terms: is a Rothmund-Thomson syndrome

Associated genes (1):
- CRIPT (CXXC repeat containing interactor of PDZ3 domain): disease-causing germline mutation(s), PMID:24389050
